Gene list: ribosome disassembly
Species: Homo sapiens
Database: Harmonizome dataset GO Biological Process Annotations 2023
Description: The disaggregation of a ribosome into its constituent components; includes the dissociation of ribosomal subunits. (Gene Ontology, GO_0032790)
Link: http://amigo.geneontology.org/amigo/term/GO_0032790
Set type: biological process
Association: gene-biological process associations from curated gene annotations
Measurement: association by literature curation

Genes (13):
- EIF2D (eukaryotic translation initiation factor 2D)
- ASCC2 (activating signal cointegrator 1 complex subunit 2)
- ASCC3 (activating signal cointegrator 1 complex subunit 3)
- TRIP4 (thyroid hormone receptor interactor 4)
- MCTS1 (MCTS1 re-initiation and release factor)
- ABCE1 (ATP binding cassette subfamily E member 1)
- PELO (pelota mRNA surveillance and ribosome rescue factor)
- MTIF3 (mitochondrial translational initiation factor 3)
- MTIF2 (mitochondrial translational initiation factor 2)
- MRRF (mitochondrial ribosome recycling factor)
- GFM2 (GTP dependent ribosome recycling factor mitochondrial GFM2)
- HBS1L (HBS1 like translational GTPase)
- DENR (density regulated re-initiation and release factor)
